Organism: Homo sapiens
Source: miEAA, miRTarBase mature

microRNAs (3):
- hsa-miR-192-5p
- hsa-miR-215-5p
- hsa-miR-92a-3p

microRNA set: PTS
